Bordetella avium 197N: curated Gene Ontology annotations
Source: UniProt-GOA
Evidence codes: ISS sequence or structural similarity

arylformamidase activity (molecular function, GO:0004061)
- kynB (Kynurenine formamidase): enables, ISS

malonyl-CoA methyltransferase activity (molecular function, GO:0102130)
- bioCD (Biotin biosynthesis bifunctional protein BioCD): enables, ISS

transaldolase activity (molecular function, GO:0004801)
- tal (Transaldolase): enables, ISS

L-tryptophan catabolic process (biological process, GO:0006569)
- kynB: involved in, ISS
